Gene set: Bone Diseases
Species: Homo sapiens
Database: Enrichr library DisGeNET
Set type: genes associated with a disease
Resource: https://www.disgenet.org

Genes (164):
SLC12A9, GORASP1, CCL5, BEST1, SLC39A13, ENPP1, CCL20, SDC1, P3H1, SMAD4, JAG1, FRZB, XBP1, TNFRSF6B, WNT3A, LRP1, MATN3, CD200R1, CCR1, IL17A, MIP, NFKB1, BGLAP, MMP9, CSF1,
MAPKAP1, PTHLH, EXT1, MIR29B1, RORA, TPH1, EGFR, CDKN1A, MIR135B, VCP, HGF, CXCL8, PRDM16, CYP24A1, MIR21, COL1A1, BTF3P11, MIR29B2, HTR1B, PTH, TGFBR2, CRTAP, TNFSF10, GNAS, HSPE1,
CCR5, ATN1, ASF1A, RGS10, MMP7, MEN1, OSTM1, WNK1, TCIRG1, RPTOR, SOAT1, SNX10, NFIL3, CSF3, TNFSF14, SOST, LEMD3, CEACAM5, LRP2, CXCL12, MMP2, CCN2, IL1RN, GBA1, TNFRSF11B,
ACP5, GFI1, TRPV4, TNPO1, LRP4, LRP6, KNG1, ALPL, HGD, PTP4A3, CTSK, BIK, BTK, MSC, CD200, TNF, VDR, DKK1, BMP7, B3GAT1, LTBP3, SFRP2, LRP8, COASY, MYOM2,
IL6, IDUA, EXT2, SERPINF1, P2RX7, SP7, SQSTM1, ESR1, CCL3, ALDH7A1, FYN, MMP1, SERPINA1, MMP3, SYT1, MIR30C2, TNFSF8, IL1A, IGFBP7, SPARC, CFTR, MAPK8, ADO, FGFR3, IHH,
KLRB1, DMD, IL11, ELF3, COL11A1, EPHX1, LRP5, HPSE, ROR2, ANKH, PPARG, RUNX2, TRPS1, SMR3B, CXCR4, TNFSF11, RPSA, BMP2, ZDHHC9, SH3BP2, ATP12A, PTPRA, TNFRSF11A, CHI3L1, ZBTB7A,
RELA, ERBB2, MVP, HPT, BMP4, CLCN7, FGF23, IL1B, NCOA5, SPP1, ANK1, KL, MIR30C1, HIF1A
